Phenotype: abnormal sebaceous gland morphology
Species: Mus musculus
Database: Mouse Genome Informatics, Mammalian Phenotype annotations of single-gene genotypes
Description: any structural anomaly of the holocrine glands that secrete sebum into the hair follicles or in hairless areas into ducts
Identifier: MP:0000647
Parent terms: is a abnormal holocrine gland morphology; is a abnormal pilosebaceous unit morphology
Child terms with annotated genes: absent sebaceous gland (4); enlarged sebaceous gland (25); abnormal skin sebaceous gland morphology (24); small sebaceous gland (22); abnormal sebaceous gland number (4); abnormal preputial gland morphology (16); increased sebaceous gland tumor incidence (3); abnormal sebocyte morphology (10); abnormal perianal sebaceous gland morphology (2)

Genes whose perturbation gives this phenotype (14):
- ao (apampischo): ao/ao PMID:5800997
- Cst6 (cystatin E/M): Cst6<ichq>/Cst6<+> PMID:9212754
- Dlg4 (discs large MAGUK scaffold protein 4): Dlg4<tm1Grnt>/Dlg4<tm1Grnt> PMID:24721909
- Dsg4 (desmoglein 4): Dsg4<lah-J>/Dsg4<lah-J> PMID:10839719
- Ercc2 (excision repair cross-complementing rodent repair deficiency, complementation group 2): Ercc2<tm2(ERCC2)Jhjh>/Ercc2<tm2(ERCC2)Jhjh> PMID:17020410
- Gjb6 (gap junction protein, beta 6): Gjb6<tm2.2Kwi>/Gjb6<tm2.2Kwi> PMID:24685692
- Hr (Hr, lysine demethylase and nuclear receptor corepressor): Hr<rh-Chr>/Hr<rh-Chr> PMID:9832318; Hr<rh>/Hr<rh> PMID:2458328
- Kdm7a (lysine (K)-specific demethylase 7A): Kdm7a<tm1a(EUCOMM)Wtsi>/Kdm7a<tm1a(EUCOMM)Wtsi> PMID:24721909
- Krt76 (keratin 76): Krt76<tm1a(KOMP)Wtsi>/Krt76<tm1a(KOMP)Wtsi> PMID:24721909
- Mpv17 (MpV17 mitochondrial inner membrane protein): Mpv17/Mpv17 PMID:18818194
- Mpzl3 (myelin protein zero-like 3): Mpzl3<ruf>/Mpzl3<ruf> PMID:11381623
- Pex3 (peroxisomal biogenesis factor 3): Pex3<tm1a(EUCOMM)Wtsi>/Pex3<tm1a(EUCOMM)Wtsi> PMID:24721909
- Tm9sf4 (transmembrane 9 superfamily member 4): Tm9sf4<tm1a(KOMP)Wtsi>/Tm9sf4<tm1a(KOMP)Wtsi> PMID:24721909
- Traf6 (TNF receptor-associated factor 6): Traf6<tm1Jino>/Traf6<tm1Jino> PMID:12060722

Further genes annotated to more specific terms (68):
Alo2 Trp63 Bmal1 Sox21 Fa2h Tbrg1 Ppp2r5a Hsd3b6 Ppard Scd1 Braf Far2 Lepr Alo1 Cd109 Krt71 Abraxas2 Hoxd13 Kiss1 Gata5 Awat2 Krt25 Ctsl Gnrhr Stol
Rhbdf2 Sod1 Adam17 Cers4 Eda Ppp1r13l Edaradd Soat1 ba Cdkn1a Edar Elovl3 pk Kiss1r Zdhhc21 Ctnnb1 Apc Ash1l Ncoa6 Krt10 Ptch1 Per2 Sgta Nhlh2 Uaca
Fign Gsdma3 Cbx7 Twist2 Mab21l1 seb Kdm4c Acer1 Tgfa Plcd1 Scd2 Plin2 Awat1 Barx2 Cidea Sp6 Lmna Cbs
